gingival fibromatosis 5
Xenopus tropicalis, Alliance of Genome Resources disease annotations

A gingival fibromatosis that is characterized by slowly progressive fibrous enlargement of the keratinized gingival tissues and that has material basis in heterozygous mutation in the REST gene on chromosome 4q12.

Identifier: DOID:0080280
Synonyms: GGF5; GINGF5; hereditary gingival fibromatosis 5; HGF5
Parent terms: is a autosomal dominant disease; is a gingival fibromatosis
Evidence codes: IEA electronic annotation

Associated genes (1):
- rest (RE1 silencing transcription factor): implicated via orthology, IEA based on REST (Hsa)
